Galloway-Mowat syndrome 8
Xenopus laevis, Alliance of Genome Resources disease annotations

A Galloway-Mowat syndrome characterized by impaired psychomotor development, poor overall growth with microcephaly, and early-onset progressive nephrotic syndrome associated with focal segmental glomerulosclerosis on renal biopsy that has material basis in homozygous mutation in the NUP133 gene on chromosome 1q42.

Identifier: DOID:0061291
Synonyms: GAMOS8
Parent terms: is a autosomal recessive disease; is a Galloway-Mowat syndrome
Evidence codes: IEA electronic annotation

Associated genes (2):
- nup133.L (nucleoporin 133kDa L homeolog): implicated via orthology, IEA based on NUP133 (Hsa)
- nup133.S (nucleoporin 133kDa S homeolog): implicated via orthology, IEA based on NUP133 (Hsa)
